# Prostate_Hendriksen06_33genes

Organism: Homo sapiens
Source: GeneSigDB
Tissue: Prostate
Study organism: Human
Platform: Custom cDNA Array
Source paper: PMID 16707422, tableS3a1

Table S3a. AR pathway genes differentially expressed between normal prostate  low- and highgrade PC and metastases. 33 genes; up-regulated in low-grade PC; down-regulated in high-grade PC and metastases.

Genes (32):
ABI2, ACAD8, ADPRM, ALDH1A3, ANKH, CALM3, CAMSAP2, DNAJB9, FKBP5, HACD2, HERPUD1, LIFR, LRRFIP2, MAF, MPZL1, NCAPD3, NLGN4X, NR5A2, OTULIN, PAK1IP1, PDCD4, PIK3AP1, PTPRM, RAB27A, RDX,
RNF103, SLC39A10, SOCS2, SPHAR, SWT1, UHRF2, ZNF589
